Gene set: IL1B Induced Arthralgia
Species: Homo sapiens
Database: Enrichr library Elsevier Pathway Collection
Set type: genes taking part in a curated pathway
Resource: http://www.transgene.ru/disease-pathways/

Genes (21):
- IL1B (interleukin 1 beta)
- IL1R1 (interleukin 1 receptor type 1)
- IL1RAP (interleukin 1 receptor accessory protein)
- IRAK1 (interleukin 1 receptor associated kinase 1)
- IRAK4 (interleukin 1 receptor associated kinase 4)
- MAP2K1 (mitogen-activated protein kinase kinase 1)
- MAP2K2 (mitogen-activated protein kinase kinase 2)
- MAP2K3 (mitogen-activated protein kinase kinase 3)
- MAP2K6 (mitogen-activated protein kinase kinase 6)
- MAP3K1 (mitogen-activated protein kinase kinase kinase 1)
- MAP3K5 (mitogen-activated protein kinase kinase kinase 5)
- MAP3K7 (mitogen-activated protein kinase kinase kinase 7)
- MAPK1 (mitogen-activated protein kinase 1)
- MAPK14 (mitogen-activated protein kinase 14)
- MAPK3 (mitogen-activated protein kinase 3)
- MYD88 (MYD88 innate immune signal transduction adaptor)
- NFKBIA (NFKB inhibitor alpha)
- PTGES (prostaglandin E synthase)
- PTGS2 (prostaglandin-endoperoxide synthase 2)
- RAC1 (Rac family small GTPase 1)
- TRAF6 (TNF receptor associated factor 6)
